# MP_GALLSTONES

Organism: Mus musculus
Source: MSigDB 2026.2.Mm, Mammalian Phenotype Ontology

caliculi in the gallbladder or a bile duct; chemical composition of cholesterol, calcium carbonate or calcium bilirubinate

Members (11):
- Pzp
- Pon3 (paraoxonase 3)
- Cckar (cholecystokinin A receptor)
- Vti1b (vesicle transport through interaction with t-SNAREs 1B)
- Pctp (phosphatidylcholine transfer protein)
- Gpbar1 (G protein-coupled bile acid receptor 1)
- Abcb4 (ATP-binding cassette, sub-family B member 4)
- Ank1 (ankyrin 1, erythroid)
- Ldlr (low density lipoprotein receptor)
- Spta1 (spectrin alpha, erythrocytic 1)
- Muc1 (mucin 1, transmembrane)

Exact source: MP:0002830
